Pathway: Fc epsilon receptor (FCERI) signaling
Species: Rattus norvegicus
Database: Reactome, Enrichment Map gene sets
Identifier: R-RNO-2454202.1
Note: members projected from human orthologs

Genes (155):
AABR07034730.2, AABR07060971.1, AABR07061001.1, AABR07065782.1, AABR07065808.1, AABR07065812.2, AABR07065813.1, Bcl10, Btk, Calm3, Card11, Chuk, ENSRNOG00000062324, ENSRNOG00000062682, ENSRNOG00000062762, ENSRNOG00000062853, ENSRNOG00000062915, ENSRNOG00000062976, ENSRNOG00000063148, ENSRNOG00000063329, ENSRNOG00000063340, ENSRNOG00000063341, ENSRNOG00000063422, ENSRNOG00000063550, ENSRNOG00000063572,
ENSRNOG00000063707, ENSRNOG00000063791, ENSRNOG00000064041, ENSRNOG00000064061, ENSRNOG00000064085, ENSRNOG00000064245, ENSRNOG00000064481, ENSRNOG00000064582, ENSRNOG00000065160, ENSRNOG00000065181, ENSRNOG00000065237, ENSRNOG00000065406, ENSRNOG00000065564, ENSRNOG00000065629, ENSRNOG00000065670, ENSRNOG00000065675, ENSRNOG00000065690, ENSRNOG00000065855, ENSRNOG00000066010, ENSRNOG00000066072, ENSRNOG00000066203, ENSRNOG00000066380, ENSRNOG00000066406, ENSRNOG00000066431, ENSRNOG00000066785,
ENSRNOG00000066812, ENSRNOG00000066814, ENSRNOG00000066904, ENSRNOG00000066922, ENSRNOG00000066926, ENSRNOG00000066971, ENSRNOG00000067010, ENSRNOG00000067025, ENSRNOG00000067233, ENSRNOG00000067273, ENSRNOG00000067516, ENSRNOG00000067603, ENSRNOG00000067643, ENSRNOG00000067679, ENSRNOG00000067883, ENSRNOG00000068055, ENSRNOG00000068059, ENSRNOG00000068381, ENSRNOG00000068499, ENSRNOG00000068847, ENSRNOG00000069193, ENSRNOG00000069427, ENSRNOG00000069491, ENSRNOG00000069766, ENSRNOG00000069828,
ENSRNOG00000069901, ENSRNOG00000069940, ENSRNOG00000070091, ENSRNOG00000070192, ENSRNOG00000070244, ENSRNOG00000070247, ENSRNOG00000070810, ENSRNOG00000070812, ENSRNOG00000070816, ENSRNOG00000070832, ENSRNOG00000070933, ENSRNOG00000070986, ENSRNOG00000071049, ENSRNOG00000071091, Fcer1a, Fcer1g, Fos, Gab2, Grap2, Grb2, Hras, Ighl4, Igkv2-112l1, Igkv8-30l1, Igkvl-ps6,
Igkvl10, Igkvl12, Igkvl13, Iglc1, Igll1, Ikbkb, Ikbkg, Itk, Jun, Kras, Lat, Lat2, Lcp2, Lyn, Malt1, Map2k4, Map2k7, Map3k1, Map3k7, Mapk1, Mapk10, Mapk3, Mapk8, Mapk9, Ms4a2,
Nfatc1, Nfatc2, Nfatc3, Nras, Pak1, Pak2, Pdpk1, Pik3ca, Pik3cb, Pik3r1, Pik3r2, Plcg1, Plcg2, Ppp3ca, Ppp3cb, Ppp3r1, Prkcq, Rac1, Shc1, Sos1, Syk, Tab1, Tab2, Tab3, Tec,
Traf6, Txk, Vav1, Vav2, Vav3
